BIOCARTA_LEPTIN_PATHWAY
Rattus norvegicus, MSigDB C2, Enrichment Map gene sets

Note: members projected from human orthologs

Genes (11):
Prkag3, Lepr, Prkab1, Prkaa1, Cpt1a, Lep, Prkag1, Acaca, Prkag2, Prkaa2, Prkab2
